Nfia (nuclear factor I/A)
Mus musculus, DoRothEA, low-confidence levels D and E

Confidence scale: A (highest, curated) to E (lowest, predicted from motifs or co-expression)

Confidence D, negative mode of regulation (1):
- Cdkn1a (cyclin dependent kinase inhibitor 1A)

Confidence D, positive mode of regulation (16):
- Ada (adenosine deaminase)
- Alb (albumin)
- Aldoa (aldolase A, fructose-bisphosphate)
- Aldoart1 (aldolase 1 A, retrogene 1)
- Aldoart2 (aldolase 1 A, retrogene 2)
- Ctla4 (cytotoxic T-lymphocyte-associated protein 4)
- F9 (coagulation factor IX)
- Fn1 (fibronectin 1)
- Gfap (glial fibrillary acidic protein)
- Nr3c1 (nuclear receptor subfamily 3, group C, member 1)
- Pck2 (phosphoenolpyruvate carboxykinase 2 (mitochondrial))
- S100b (S100 protein, beta polypeptide, neural)
- Scgb2a2 (secretoglobin, family 2A, member 2)
- Serpine1 (serine (or cysteine) peptidase inhibitor, clade E, member 1)
- Slc25a5 (solute carrier family 25 (mitochondrial carrier, adenine nucleotide translocator), member 5)
- Trp53 (transformation related protein 53)
